Organism: Homo sapiens
Source: ChEA3 tissue library, upper GI
Content: genes co-expressed with the factor in samples of this tissue

Co-expressed genes (300):
FCRLB, HERC2P10, RP4-781L3.1, IPO7P1, RPTN, CPNE9, ANKRD26P4, CTD-2015B23.2, PGGT1BP1, RP11-26H16.4, PROS2P, BMPR1AP1, AC007325.3, AC023491.1, NPIPB8, NLRP6, TGM7, PPP1R14D, TAS1R1, HNRNPKP2, TMSB4Y, TLDC2, RP4-725G10.3, LY75-CD302, CTD-2554C21.1,
IL18R1, PIGCP1, KLHL2P1, PIK3R5, GPAT3, IL24, POM121B, GNLY, MROH7-TTC4, RP4-775C13.1, EEF1A1P3, PDCD6IPP1, RPL23AP17, SLC43A3, RP5-877J2.1, RP11-540D14.8, KCNG3, AGTR1, PITX2, ZNF324B, DPY19L1P2, AC007318.5, PKHD1L1, DNASE1L1, ZC3H11B,
NUS1P1, AL513122.2, AC009065.1, TMEM170B, PTPN18, SLC10A6, CHADL, CCN3, P2RX1, GCH1, CILP, TBX5, ZNF319, SYS1-DBNDD2, PODXL, MSNP1, RP11-514O12.4, ICAM5, BCL2A1, PLPP7, S100A4, CD69, DNM1P47, PTPN22, SAP30L,
STARD8, RP11-488C13.1, RP11-174O3.3, FZD4, CORO6, TMEM229B, TXNDC11, TNFRSF10D, TPI1P1, KLHL11, GIMAP8, SH3PXD2B, CSF2RB, CXCL12, SLC43A1, ACP5, PVRIG, TLL1, BBC3, C4B_2, PRDM8, B3GALT4, RAB11FIP3, KLHDC7B, LONRF3,
IRF9, CLDN16, PLB1, ATP8B2, FASTKD4, F8, NIF3L1, STAT5B, CD4, CCT6A2P, CRY2, RASA4DP, DOCK2, MOGS, KDR, PTPRB, FOXB1, MAMLD1, FLT1, ACP2, SHF, STX3, ABHD14B, CMKLR1, MFAP3L,
PIWIL4, IL2RA, RGS18, AC073052.1, ASIC1, ROBO4, PCGF5, GBP2, CTD-3138B18.4, PGR, HS6ST1P1, RP11-730B22.1, LATS2, TNFRSF10C, KAZN, PCMTD1P7, RP11-512G4.1, PSG11, UQCRFS1P2, DDX43P2, RPSAP66, RAB3IL1, TMEM273, UBASH3B, ZYX,
RAD51AP1P1, OR52A1, LTB4R, ADAM19, PTCHD3P2, MCAM, APOBEC3F, KBTBD11, TRIM25, TOB1, RP11-131J4.12, SGMS2, RP11-296E7.1, SHKBP1, UQCRBP2, STX1B, ZNF217, RPRM, TCAF1P1, MSRB1, AC069368.3, PKD1P5, PPP1R37, IRAK3, TACR2,
AC017081.2, ITGAM, RASSF5, SMLR1, RIPK3, PMEL, MAT2A, CARMIL2, ADPRH, PLCL2, SEC22C, PLSCR4, AP000436.4, MRC1, ADD1, DCP2, MFHAS1, RP11-115A14.1, SP9, RP11-498M14.1, RP11-467J12.2, SLC45A3, VAC14, TGFBR1, KRT18P61,
RPL6P27, FOXD1, RIPPLY2, VWA5A, KLHL6, ADM, RP13-198D9.4, SH2B3, MS4A6A, ETNPPL, TMPRSS11F, MS4A4A, GIPC2, RP11-179D22.1, MIDN, C16orf82, CYBRD1, GEMIN8P3, MPP4, HNRNPCP8, DPRXP1, RPS10P3, CITED4, AMIGO3, GSTA11P,
PLCB4, RP11-498D10.8, RP1-66C13.4, PTPRO, SNRPCP17, OIT3, THBD, KIF13A, RSL24D1P6, TAF6L, RBMX, HLA-E, CALCRL, PDIA3P1, RPL21P5, POU3F3, LAMB1, PTGER2, KCNAB1, SSR1, SLC17A9, C2orf42, AC026150.6, CPA3, CAB39L,
ARHGAP10, ZFAT, OR7E66P, MTATP6P2, AGFG2, APLNR, KIF17, EIF3LP2, CD93, WASF1, EEF1A1P5, GIMAP1, TOR1AIP1, NOTCH2, FMN1, AC114814.2, NCF2, TMEM150A, ARL11, EMCN, SLIT3, RPL23A, F13A1, KLF17, RP11-428I12.1,
SLC2A3, A2M, PTPRJ, PLCB3, CNN3, HIGD1AP11, AOC3, AL138706.1, RP11-557C9.1, BOLA3P1, EQTN, GRIN2C, RP1-313L4.4, ADRB2, SETDB1, REM1, VMP1, ARHGDIB, AGO1, LHFPL6, RP11-382J24.2, RP11-29O6.2, PKD1L1, ATP8A2, EHD3

Transcription factor: BCL6B (BCL6B transcription repressor)
